Organism: Homo sapiens
Source: miEAA, miRPathDB Reactome mature

microRNAs (24):
hsa-miR-6878-5p hsa-miR-96-5p hsa-miR-525-3p hsa-miR-24-3p hsa-miR-149-5p hsa-miR-429 hsa-miR-892b hsa-miR-2392 hsa-miR-5000-5p hsa-miR-877-5p hsa-miR-146a-5p hsa-miR-200b-3p hsa-miR-30c-5p hsa-miR-4632-3p hsa-miR-891a-5p hsa-miR-23b-3p hsa-miR-524-3p hsa-miR-146b-5p hsa-miR-6716-5p hsa-miR-34a-5p hsa-miR-200c-3p hsa-miR-653-5p hsa-miR-3152-5p hsa-miR-4475

microRNA set: Death Receptor Signalling
